Organism: Homo sapiens
Source: miEAA, miRWalk GO mature

microRNAs (12):
hsa-let-7e-5p, hsa-miR-125b-5p, hsa-miR-215-5p, hsa-miR-26b-5p, hsa-miR-30a-5p, hsa-miR-324-5p, hsa-miR-326, hsa-miR-330-3p, hsa-miR-331-3p, hsa-miR-335-5p, hsa-miR-338-3p, hsa-miR-421

microRNA set: GO0048846 axon extension involved in axon guidance
